[Clostridium] scindens: curated Gene Ontology annotations
Source: UniProt-GOA
Evidence codes: EXP inferred from experiment; IC inferred by curator; IDA direct assay; TAS traceable author statement

3alpha-hydroxy bile acid-CoA-ester 3-dehydrogenase activity (molecular function, GO:0033792)
- baiA2 (3alpha-hydroxy bile acid-CoA-ester 3-dehydrogenase 2): enables, IDA (part of bile acid catabolic process; occurs in cytoplasm; has input choloyl-CoA(4-); has output 3-oxocholoyl-CoA(4-)) PMID:32555455; enables, EXP PMID:23836456
- baiA1 (3alpha-hydroxy bile acid-CoA-ester 3-dehydrogenase 1/3): enables, EXP PMID:23836456

NAD+ binding (molecular function, GO:0070403)
- baiA2: enables, IDA PMID:23836456
- baiA1: enables, IDA PMID:23836456

bile acid binding (molecular function, GO:0032052)
- baiA2: enables, IDA PMID:23836456
- baiA1: enables, IDA PMID:23836456

bile acid transmembrane transporter activity (molecular function, GO:0015125)
- baiG (Bile acid transporter): enables, IDA PMID:32555455

bile-acid 7alpha-dehydratase activity (molecular function, GO:0033988)
- baiE (Bile acid 7alpha-dehydratase): enables, IDA (part of bile acid catabolic process; occurs in cytoplasm; has input 7alpha,12alpha-dihydroxy-3-oxochol-4-en-24-oyl-CoA(4-); has output 12alpha-hydroxy-3-oxochola-4,6-dien-24-oyl-CoA(4-)) PMID:32555455

bile-acid-CoA transferase activity (molecular function, GO:0033881)
- baiF (Bile acid CoA-transferase BaiF): enables, EXP PMID:22021638
- baiK (Bile acid CoA-transferase BaiK): enables, EXP PMID:22021638

cholate-CoA ligase activity (molecular function, GO:0047747)
- baiB (Bile acid--coenzyme A ligase): enables, IDA (part of bile acid catabolic process; occurs in cytoplasm; has input cholate; has output choloyl-CoA(4-)) PMID:32555455; enables, EXP PMID:1551828

choloyl-CoA hydrolase activity (molecular function, GO:0033882)
- baiF: enables, IDA (part of bile acid catabolic process; occurs in cytoplasm; has input 12alpha-hydroxy-3-oxochola-4,6-dien-24-oyl-CoA(4-); has output 12alpha-hydroxy-3-oxochola-4,6-dien-24-oate) PMID:32555455; enables, EXP PMID:9869646

oxidoreductase activity, acting on the CH-OH group of donors, NAD or NADP as acceptor (molecular function, GO:0016616)
- baiA2: enables, IDA (has input chenodeoxycholate; has output lithocholate) PMID:23836456; enables, IDA (part of bile acid catabolic process; occurs in cytoplasm; has input CHEBI:193152; has output deoxycholate) PMID:32555455

oxidoreductase activity, acting on the aldehyde or oxo group of donors, NAD or NADP as acceptor (molecular function, GO:0016620)
- baiH (7-beta-hydroxy-3-oxochol-24-oyl-CoA 4-desaturase): enables, IDA (part of bile acid catabolic process; occurs in cytoplasm; has input 12alpha-hydroxy-3-oxochola-4,6-dien-24-oate; has output 7alpha,12alpha-dihydroxy-3-oxochol-4-en-24-oate) PMID:32555455
- baiCD (3-oxocholoyl-CoA 4-desaturase): enables, IDA (part of bile acid catabolic process; occurs in cytoplasm; has input 3-oxocholoyl-CoA(4-); has output 7alpha,12alpha-dihydroxy-3-oxochol-4-en-24-oyl-CoA(4-)) PMID:32555455; enables, IDA (part of bile acid catabolic process; occurs in cytoplasm; has output CHEBI:193152) PMID:32555455

steroid dehydrogenase activity, acting on the CH-OH group of donors, NAD or NADP as acceptor (molecular function, GO:0033764)
- baiA2: enables, IDA PMID:23836456
- baiA1: enables, IDA PMID:23836456

cytoplasm (cellular component, GO:0005737)
- baiH: is active in, IC PMID:32555455
- baiA2: is active in, IC PMID:32555455
- baiF: is active in, IC PMID:32555455
- baiCD: is active in, IC PMID:32555455
- baiE: is active in, IC PMID:32555455
- baiB: is active in, IC PMID:32555455

membrane (cellular component, GO:0016020)
- baiG: is active in, IC PMID:32555455

bile acid and bile salt transport (biological process, GO:0015721)
- baiG: involved in, IDA PMID:32555455

bile acid catabolic process (biological process, GO:0030573)
- baiH: involved in, IDA PMID:32555455
- baiA2: involved in, IDA PMID:32555455
- baiF: involved in, IDA PMID:32555455
- baiCD: involved in, IDA PMID:32555455
- baiE: involved in, IDA PMID:32555455
- baiB: involved in, IDA PMID:32555455

bile acid metabolic process (biological process, GO:0008206)
- baiA2: involved in, IDA PMID:23836456
- baiA1: involved in, IDA PMID:23836456

protein homotetramerization (biological process, GO:0051289)
- baiA2: involved in, IDA PMID:23836456
- baiA1: involved in, IDA PMID:23836456

response to bile acid (biological process, GO:1903412)
- baiA2: involved in, TAS PMID:16299351
- baiA1: involved in, TAS PMID:16299351
